Nfe2l3 (nuclear factor, erythroid derived 2, like 3)
Mus musculus, TFLink, small- and large-scale evidence

Targets (1):
Pla2g7
